GO term: positive regulation of type I interferon-mediated signaling pathway
Species: Sus scrofa
Database: Gene Ontology annotations
Description: Any process that increases the rate, frequency or extent of a type I interferon-mediated signaling pathway.
Identifier: GO:0060340
Synonyms: positive regulation of type I interferon-mediated signalling pathway
Parent terms: is a positive regulation of cytokine-mediated signaling pathway; is a positive regulation of innate immune response; is a regulation of type I interferon-mediated signaling pathway
Regulates: positively regulates type I interferon-mediated signaling pathway
Aspect: biological process
Evidence codes: IBA biological aspect of ancestor; IEA electronic annotation

Genes annotated directly (2):
- TRIM56 (tripartite motif containing 56): involved in, IBA; IEA
- ZBP1 (Z-DNA binding protein 1): involved in, IEA; IBA

Genes annotated directly: involved in, IEA (12):
- IKBKE (inhibitor of nuclear factor kappa B kinase subunit epsilon)
- LIMK2 (LIM domain kinase 2)
- MAVS (mitochondrial antiviral signaling protein)
- MMP12 (matrix metallopeptidase 12)
- NLRC5 (NLR family CARD domain containing 5)
- STING1 (stimulator of interferon response cGAMP interactor 1)
- TBK1 (TANK binding kinase 1)
- TRIM41 (tripartite motif containing 41)
- TRIM6 (tripartite motif containing 6)
- UBE2K (ubiquitin conjugating enzyme E2 K)
- USP27X (ubiquitin specific peptidase 27 X-linked)
- WNT5A (Wnt family member 5A)
